protein propionyltransferase activity
Gallus gallus, Gene Ontology annotations

Catalysis of the reaction: propionyl-CoA + lysine in peptide = CoA + N-propionyl-lysine-peptide.

Identifier: GO:0061920
Parent terms: is a acyltransferase activity, transferring groups other than amino-acyl groups
Aspect: molecular function
Evidence codes: IEA electronic annotation

Genes annotated directly (2):
- A0A8V0X885: enables, IEA
- EP300 (E1A binding protein p300): enables, IEA
